Disease: retinitis pigmentosa 1
Species: Rattus norvegicus
Database: Rat Genome Database disease ontology annotations
Description: A retinitis pigmentosa that has material basis in mutation in the RP1 gene on chromosome 8q12.
Identifier: DOID:0110390
Synonyms: RP1; RP1-RELATED CONDITION; RP1-RELATED DISORDERS; RP1-RELATED RECESSIVE RETINOPATHY; RP1-RELATED RETINAL DYSTROPHY
Parent terms: is a autosomal dominant disease; is a autosomal recessive disease; is a retinitis pigmentosa
Evidence codes: ISO sequence orthology; ISS sequence or structural similarity

Genes annotated directly (2):
- Abca4 (ATP binding cassette subfamily A member 4): ISO from ClinVar PMID:17325179
- Rp1 (RP1, axonemal microtubule associated): ISO from CTD; ISO from OMIM; ISO from ClinVar PMID:10391211; 1 more
